HP_SLEEP_RELATED_BREATHING_DISORDERS
Homo sapiens, MSigDB 2026.2.Hs, Human Phenotype Ontology

Sleep-related breathing disorders. Conditions of abnormal and difficult respiration during sleep, including chronic snoring and sleep apnea. [PMID:29779616, PMID:34191224]

Exact source: HP:5200283

Members (188):
ABCC9, ACBD6, ADAMTSL2, ADRA2A, AFF4, AHDC1, AIP, ALPK3, AMOTL1, ARCN1, ARL3, ARSB, ASCC3, ASCL1, ASNS, ASXL1, ATN1, ATP1A2, ATXN7L3, BICD2, BMP2, BRAF, C2CD3, CA2, CACNA1C,
CACNA1I, CACNA2D1, CAPRIN1, CCDC47, CDC42BPB, CDK13, CEP57, CHAMP1, CNBP, COL13A1, COLQ, COQ2, CREBBP, CRELD1, CTNNB1, CTSH, CTSK, DCTN1, DDB1, DHRS3, DHRSX, DKK1, DMD, DNA2, DNM1L,
DOT1L, DPH1, DPH2, DPH5, DVL1, EDN1, EP300, EXOC2, EXT2, FBN1, FBXO28, FEM1B, FGFR2, FGFR3, FLCN, FLNA, FLVCR1, FXN, FXR1, GABRG2, GNAI3, GNE, GNPTAB, GPR101, GRB10,
GRHL3, GRIN1, GRIN2A, GSN, GUSB, H4C5, HCRT, HEPHL1, HERC2, HLA-DQB1, HLA-DRB1, HNRNPC, HRAS, HSPB8, IDS, IDUA, KCNK3, LAMB2, LARP7, LRPPRC, LRRC32, LRRC7, LTBP3, MAGEL2, MARK2,
MCM3AP, MED16, MED27, MKRN3, MOG, MRPS34, MSL2, MUSK, MYT1L, NAA80, NACC1, NADK2, NCAPG2, NDN, NDUFAF2, NDUFS2, NEFH, NFIX, NGLY1, NONO, NOTCH3, NPAP1, NUP54, OCA2, P2RY11,
PABPN1, PCGF2, PHOX2B, PIGT, PIK3CA, PLCB4, POGZ, PRKAR1A, PRKAR1B, PRMT7, PRNP, PRPH, PRPS1, PRR12, PTBP1, PTH1R, PWAR1, PWRN1, RAB11B, RAI1, RECQL4, RERE, RET, RFC4, RNH1,
RNU2-2, RNU5B-1, RPS6KA3, RUNX2, SATB2, SH3BP2, SIM1, SIN3A, SKI, SLC32A1, SNORD115-1, SNORD116-1, SNRPN, SOD1, SOX17, SOX9, SPOP, SRPX2, SYT1, TCF4, TERT, TGFBR1, TM2D3, TNFSF4, TNNT1,
TRPV4, TSPYL1, TWIST1, UBAP2L, UBB, USP7, VPS51, WSB2, ZBTB7A, ZFX, ZMYM2, ZNF365, ZNF462
